Organism: Xenopus tropicalis
Source: Alliance of Genome Resources disease annotations
Evidence codes: IEA electronic annotation

Associated genes (2):
- bglap (bone gamma-carboxyglutamate protein): implicated via orthology, IEA based on BGLAP (Hsa)
- ggcx (gamma-glutamyl carboxylase): implicated via orthology, IEA based on GGCX (Hsa)

Disease: vitamin K deficiency bleeding
A nutritional deficiency disease that is characterized by easy bleeding due to an inability to form blood clots caused by vitamin K deficiency, occurs most commonly in newborns, and has material basis in deficiency of vitamin K secondary to liver prematurity, lack of vitamin K in a breastmilk diet, largely sterile gut, malabsorption, diarrhea, chronic illness, menorrhagia, chronic kidney disease, and some medications.
Identifier: DOID:11249
Synonyms: deficiency of vitamin K; hemorrhagic disease of newborn; newborn hemorrhagic disease; newborn hemorrhagic diseases; vitamin K deficiencies; vitamin K deficiency
Parent terms: is a hemorrhagic disease; is a Infant, Newborn, Diseases; is a Infant Nutrition Disorders; is a Avitaminosis
